TSSK4
Homo sapiens, Harmonizome dataset KEA Substrates of Kinases

testis-specific serine kinase 4. This gene encodes a member of the testis-specific serine/threonine kinase family. The encoded protein is thought to be involved in spermatogenesis via stimulation of the CREB/CRE responsive pathway through phosphorylation of the cAMP responsive element binding protein transcription factor. Alternative splicing results in multiple transcript variants.[provided by RefSeq, May 2010] (NCBI Entrez Gene Database, 283629)

Link: http://www.ncbi.nlm.nih.gov/gene/283629
Set type: kinase
Association: substrate-kinase associations from low-throughput or high-throughput phosphoproteomics data
Measurement: association by data aggregation

Genes (2):
- TSSK4 (testis specific serine kinase 4)
- CREB1 (cAMP responsive element binding protein 1)
